microRNA set: proximal portion of axoneme (GO:0120134)
Species: Homo sapiens
Database: miEAA, GO Annotations indirect mature

microRNAs (1):
hsa-miR-375-3p
